GO term: positive regulation of response to type II interferon
Species: Rattus norvegicus
Database: Gene Ontology annotations
Description: Any process that increases the rate, frequency or extent of a response to type II interferon (interferon-gamma). Response to interferon gamma is a change in state or activity of a cell or an organism (in terms of movement, secretion, enzyme production, gene expression, etc.) as a result of an interferon-gamma stimulus.
Identifier: GO:0060332
Synonyms: positive regulation of response to immune interferon; positive regulation of response to interferon-gamma
Parent terms: is a positive regulation of innate immune response; is a regulation of response to type II interferon; is a positive regulation of response to cytokine stimulus
Regulates: positively regulates response to type II interferon
Child terms with annotated genes: positive regulation of type II interferon-mediated signaling pathway (6)
Aspect: biological process
Evidence codes: ISO sequence orthology

Genes annotated directly (1):
- Hpx (hemopexin): acts upstream of or within, ISO

Further genes annotated to more specific terms (5):
Irgm, Med1, Nlrc5, Parp9, Txk
